GO term: response to N-phenylthiourea
Species: Dictyostelium discoideum
Database: Gene Ontology annotations
Description: Any process that results in a change in state or activity of a cell or an organism (in terms of movement, secretion, enzyme production, gene expression, etc.) as a result of a N-phenylthiourea stimulus.
Identifier: GO:1902610
Parent terms: is a response to chemical
Aspect: biological process
Evidence codes: IMP mutant phenotype

Genes annotated directly (2):
- grlJ (G-protein-coupled receptor family 3 protein 9): acts upstream of or within, IMP PMID:24006265
- gpbA (G protein b): acts upstream of or within, IMP PMID:24006265
